# Mesenteric Ischemia

Organism: Mus musculus
Source: Rat Genome Database disease ontology annotations
Evidence codes: IMP mutant phenotype; ISO sequence orthology

Ischemic tissue injury produced by insufficient perfusion of intestinal tissue by the MESENTERIC CIRCULATION (i.e., CELIAC ARTERY; SUPERIOR MESENTERIC ARTERY; INFERERIOR MESENTERIC ARTERY; and MESENTERIC VEINS). It can progress from ISCHEMIA; EDEMA; and GANGRENE of the bowel wall to PERITONITIS and cardiovascular collapse.

Genes annotated directly (4):
- F2 (coagulation factor II): ISO from CTD PMID:24282370
- F5 (coagulation factor V): ISO from CTD PMID:24282370
- Gp1bb (glycoprotein Ib, beta polypeptide): IMP PMID:17095718
- Pf4 (platelet factor 4): ameliorates, IMP PMID:23568488

Identifier: DOID:9004082
Synonyms: Acute Mesenteric Arterial Embolus; Acute Mesenteric Arterial Thrombosis; Mesenteric Ischemias; Mesenteric Vascular Insufficiencies; Mesenteric Vascular Insufficiency; Mesenteric Venous Thromboses
Parent terms: is a vascular disease; is a intestinal disease; is a Peritoneal Diseases
